Organism: Arabidopsis thaliana
Source: miEAA, miRBase Seed family mature

microRNAs (1):
ath-miR416

microRNA set: GUUCGUA
